# myoblast migration involved in skeletal muscle regeneration

Organism: Gallus gallus
Source: Gene Ontology annotations
Aspect: biological process
Evidence codes: IEA electronic annotation

The process in which a myoblast migrates along an entire fiber to the site of injury. A myoblast is a mononucleate cell type that, by fusion with other myoblasts, gives rise to the myotubes that eventually develop into skeletal muscle fibers.

Genes annotated directly (2):
- ANXA1 (annexin A1): involved in, IEA
- MSTN (myostatin): involved in, IEA

Identifier: GO:0014839
Parent terms: is a myoblast migration; part of skeletal muscle tissue regeneration
